GO term: positive regulation of endosome to plasma membrane protein transport
Species: Mus musculus
Database: Gene Ontology annotations
Description: Any process that activates or increases the frequency, rate or extent of endosome to plasma membrane protein transport.
Identifier: GO:1905751
Synonyms: up regulation of endosome to plasma membrane protein transport; up-regulation of endosome to plasma membrane protein transport; upregulation of endosome to plasma membrane protein transport
Parent terms: is a positive regulation of intracellular protein transport; is a positive regulation of protein localization to plasma membrane; is a regulation of endosome to plasma membrane protein transport; is a positive regulation of endocytic recycling
Regulates: positively regulates endosome to plasma membrane protein transport
Aspect: biological process
Evidence codes: IEA electronic annotation; IMP mutant phenotype; ISO sequence orthology; ISS sequence or structural similarity

Genes annotated directly (3):
- Zdhhc2 (zinc finger, DHHC domain containing 2): involved in, ISS; ISO; IEA
- Akap5 (A kinase anchor protein 5): involved in, ISO
- Commd1 (COMM domain containing 1): acts upstream of or within, IMP PMID:26965651
